# DDI2

Organism: Homo sapiens
Source: Enrichr library BioPlex 2017
Set type: proteins that physically interact with the named protein or belong to its complex
Resource: http://bioplex.hms.harvard.edu/

Genes (10):
CPNE2, HP1BP3, NR1H3, NRIP3, PKD1L1-AS1, RAD23B, RDH5, SUV39H1, ZDHHC1, ZG16B
